small nuclear ribonucleoprotein complex
Xenopus laevis, Gene Ontology annotations

A ribonucleoprotein complex that contains at least one RNA of the small nuclear RNA (snRNA) class and as well as its associated proteins. These are typically named after the snRNA(s) they contain, e.g. U1 snRNP, U4/U6 snRNP, or 7SK snRNP. Many, of these complexes become part of the spliceosome involved in splicing of nuclear mRNAs. Others are involved in regulation of transcription elongation or 3'-end processing of replication-dependent histone pre-mRNAs.

Identifier: GO:0030532
Synonyms: small nuclear ribonucleoprotein; snRNP
Parent terms: is a Sm-like protein family complex; is a nuclear protein-containing complex; is a ribonucleoprotein complex
Child terms with annotated genes: spliceosomal snRNP complex (34)
Aspect: cellular component
Evidence codes: IEA electronic annotation

Genes annotated directly: part of, IEA (6):
snrnp200.S snrpa1.L snrpa1.S snrpd2.L snrpg.L snrpg.S

Further genes annotated to more specific terms (33):
luc7l3.S snrnp40.L lsm3.S luc7l.S snrpb2.L snrpc.S cd2bp2.S prpf31.S prpf3.S snrnp40.S lsm3.L snrpa.S sf3b5.S snu13.S lsm8.S luc7l2.S snrnp70.L sart1.S snrpf.S prpf31.L snrpb2.S txnl4a.S snrpd3.L lsm8.L luc7l3.L
sf3b1.S cfap410.S cd2bp2.L snrpe.L luc7l.L txnl4b.S sf3b1.L snrpe.S
